Organism: Homo sapiens
Source: Human Reference Atlas ASCT+B tables
Organ: allen brain
References: Siletti, Kimberly et al. 2022. "Transcriptomic diversity of cell types across the adult human brain." bioRxiv. https://doi.org/10.1101/2022.10.12.511898; https://doi.org/10.1101/2022.10.12.511898

Gene markers (4):
EBF3, LEF1, LGR5, EBF2

Cell type: Splat_370, allen brain
Located in: midbrain (mesencephalon)
